Organism: Homo sapiens
Source: MSigDB 2026.2.Hs, Human Phenotype Ontology

Members (13):
BOLA3 DLAT ECHS1 GLRX5 IARS2 LIAS MRPL39 NFU1 PDHA1 PDHB PDHX PDP1 SLC39A8

Gene list: HP_DECREASED_ACTIVITY_OF_THE_PYRUVATE_DEHYDROGENASE_COMPLEX
Decreased activity of the pyruvate dehydrogenase complex
Exact source: HP:0002928
